Organism: Macaca mulatta
Source: Gene Ontology annotations
Aspect: biological process
Evidence codes: IBA biological aspect of ancestor; IEA electronic annotation

Genes annotated directly (3):
- MAGOH (mago homolog, exon junction complex subunit): involved in, IEA; IBA
- MAGOHB (mago homolog B, exon junction complex subunit): involved in, IEA; IBA
- SCNM1 (sodium channel modifier 1): involved in, IBA; IEA

Genes annotated directly: involved in, IEA (28):
- ARVCF (ARVCF delta catenin family member)
- CCAR2 (cell cycle and apoptosis regulator 2)
- CELF3 (CUGBP Elav-like family member 3)
- DDX39B (DExD-box helicase 39B)
- DDX47 (DEAD-box helicase 47)
- IVNS1ABP (influenza virus NS1A binding protein)
- LOC711104
- LUC7L (LUC7 like)
- LUC7L2
- LUC7L3
- MBNL1
- PRPF18 (pre-mRNA processing factor 18)
- RNPC3 (RNA binding region (RNP1, RRM) containing 3)
- RP9
- SCAF11 (SR-related CTD associated factor 11)
- SLU7
- SNRNP27 (small nuclear ribonucleoprotein U4/U6.U5 subunit 27)
- SNRPD2 (small nuclear ribonucleoprotein D2 polypeptide)
- SRPK2 (SRSF protein kinase 2)
- SRRM3 (serine/arginine repetitive matrix 3)
- SRSF11
- SRSF7
- SYF2
- TARDBP (TAR DNA binding protein)
- TRIM72 (tripartite motif containing 72)
- U2AF2 (U2 small nuclear RNA auxiliary factor 2)
- USB1 (U6 snRNA biogenesis phosphodiesterase 1)
- ZNF638 (zinc finger protein 638)

Genes annotated directly: involved in, IBA (6):
ACIN1 GPATCH11 RBM8A SMU1 WBP11 WBP4

Further genes annotated to more specific terms (237):
A0A1D5Q1A7, A0A1D5QBC4, A0A1D5QUX7, A0A1D5R225, A0A5F7ZF74, A0A5F7ZQY8, A0A5F7ZYR7, A0A5F8ABQ2, A0A5F8ACL2, A0A5F8ALZ7, A0A5F8ASU6, AAR2, AMDHD1, AQR, BCAS2, BCLAF3, BUD13, BUD31, CACTIN, CASC3, CD2BP2, CDC40, CDC5L, CDK13, CELF1,
CELF2, CELF4, CELF5, CELF6, CENATAC, CLASRP, CLNS1A, CLP1, CRNKL1, CTNNBL1, CWC15, CWC22, CWC25, CWF19L1, CWF19L2, DBR1, DCPS, DDX1, DDX17, DDX20, DDX23, DDX39A, DDX41, DDX42, DDX46,
DDX5, DHX16, DHX38, DHX40, DHX8, DHX9, DNAJC17, EFTUD2, EIF4A3, ERN1, ESS2, F6XM83, F7HC96, F7HQG4, F7HT04, FRA10AC1, GCFC2, GEMIN2, GEMIN4, GEMIN5, GEMIN6, GEMIN7, GEMIN8, GPKOW, HNRNPA1,
HNRNPA1L2, HNRNPA2B1, HNRNPA3, HNRNPM, HNRNPR, HNRNPU, HNRNPUL1, HNRNPUL2, HTATSF1, IK, ILF3, ISY1, KHDC4, LOC106995411, LOC106995413, LOC106995447, LOC708538, LOC708923, LOC713490, LOC719351, LSM2, LSM3, LSM4, LSM5, LSM6,
LSM7, LSM8, METTL14, METTL16, METTL3, MFAP1, MRI1, NCBP1, NCBP2, NCBP2L, NHP2, NOL3, NOVA1, NOVA2, NUCLEOLIN, PAXBP1, PHF5A, PLRG1, PPIE, PPIL1, PQBP1, PRMT5, PRMT7, PRP4K, PRPF19,
PRPF3, PRPF31, PRPF38A, PRPF38B, PRPF39, PRPF4, PRPF40A, PRPF40B, PRPF6, PRPF8, PSIP1, PUF60, PYROXD1, QKI, RBM10, RBM17, RBM20, RBM22, RBM41, RBM44, RBM48, RBM5, RBM6, RBMX, RBMX2,
RBMXL1, RBMXL2, RNF113A, RNF113B, RNPS1, RSRC1, RSRP1, RTCB, RTRAF, SART1, SART3, SDE2, SETX, SF1, SF3A1, SF3A2, SF3A3, SF3B1, SF3B2, SF3B3, SF3B4, SF3B5, SF3B6, SFPQ, SFSWAP,
SMN1, SNIP1, SNRNP200, SNRNP25, SNRNP35, SNRNP40, SNRNP70, SNRPA, SNRPA1, SNRPB, SNRPB2, SNRPC, SNRPD1, SNRPD3, SNRPE, SNRPF, SNRPG, SNRPN, SNU13, SNW1, SRP19, SRPK1, SRPK3, SRRM2, SRSF1,
SRSF10, SRSF12, SRSF4, SRSF5, SRSF6, SRSF9, STRAP, SYNCRIP, TFIP11, TRA2A, TRA2B, TRPT1, TSEN15, TSEN2, TSEN34, TSEN54, TSLIG1, TSLIG2, TSSC4, TXNL4A, TXNL4B, U2AF1, U2AF1L4, UBL5, USP39,
USP4, USP49, WDR83, XAB2, YJU2, YJU2B, YTHDC1, ZC3H14, ZCRB1, ZMAT2, ZNF830, ZRSR2

GO term: RNA splicing
The process of removing sections of the primary RNA transcript to remove sequences not present in the mature form of the RNA and joining the remaining sections to form the mature form of the RNA.
Identifier: GO:0008380
Parent terms: is a RNA processing
Child terms with annotated genes: RNA splicing, via transesterification reactions (242); RNA splicing, via endonucleolytic cleavage and ligation (13)
